Organism: Candida albicans SC5314
Source: Gene Ontology annotations
Aspect: biological process
Evidence codes: IBA biological aspect of ancestor

Genes annotated directly (2):
- CAALFM_C104490WA (uncharacterized protein): involved in, IBA
- ASF1 (nucleosome assembly factor): involved in, IBA

GO term: DNA replication-dependent chromatin assembly
The formation of nucleosomes on newly synthesized DNA, coupled to strand elongation.
Identifier: GO:0006335
Parent terms: is a chromatin organization
